Organism: Schizosaccharomyces pombe
Source: Gene Ontology annotations
Aspect: molecular function
Evidence codes: IBA biological aspect of ancestor; IEA electronic annotation

Genes annotated directly (2):
- gus1: enables, IEA; IBA
- mse1: enables, IEA; IBA

GO term: glutamate-tRNA ligase activity
Catalysis of the reaction: ATP + L-glutamate + tRNA(Glu) = AMP + diphosphate + L-glutamyl-tRNA(Glu).
Identifier: GO:0004818
Synonyms: glutamyl-tRNA synthetase activity
Parent terms: is a aminoacyl-tRNA ligase activity
